# mesendoderm development

Organism: Gallus gallus
Source: Gene Ontology annotations
Aspect: biological process
Evidence codes: IDA direct assay

The process whose specific outcome is the progression of the mesendoderm over time, from its formation to the mature structure. In animal embryos, mesendoderm development gives rise to both mesoderm and endoderm tissues.

Genes annotated directly (1):
- CER1 (cerberus 1, DAN family BMP antagonist): involved in, IDA PMID:17507406

Identifier: GO:0048382
Parent terms: is a anatomical structure development; part of endoderm development; part of mesoderm development
